Set: acat1
Species: Homo sapiens
Database: Harmonizome dataset GeneRIF Biological Term Annotations
Description: acetyl-CoA acetyltransferase 1. This gene encodes a mitochondrially localized enzyme that catalyzes the reversible formation of acetoacetyl-CoA from two molecules of acetyl-CoA. Defects in this gene are associated with 3-ketothiolase deficiency, an inborn error of isoleucine catabolism characterized by urinary excretion of 2-methyl-3-hydroxybutyric acid, 2-methylacetoacetic acid, tiglylglycine, and butanone. [provided by RefSeq, Feb 2009] (NCBI Entrez Gene Database, 38)
Set type: biological term
Association: gene-biological term associations from literature-supported statements describing functions of genes
Measurement: association by literature curation

Genes (16):
- MIR27B (microRNA 27b)
- SOAT1 (sterol O-acyltransferase 1)
- MIR27A (microRNA 27a)
- ABCB1 (ATP binding cassette subfamily B member 1)
- BDH2 (3-hydroxybutyrate dehydrogenase 2)
- PDP1 (pyruvate dehydrogenase phosphatase catalytic subunit 1)
- SOAT2 (sterol O-acyltransferase 2)
- AGTR1 (angiotensin II receptor type 1)
- PPARG (peroxisome proliferator activated receptor gamma)
- ACAT1 (acetyl-CoA acetyltransferase 1)
- DGAT1 (diacylglycerol O-acyltransferase 1)
- SIRT3 (sirtuin 3)
- OXCT1 (3-oxoacid CoA-transferase 1)
- UTS2 (urotensin 2)
- ABCA1 (ATP binding cassette subfamily A member 1)
- BDH1 (3-hydroxybutyrate dehydrogenase 1)
